Organism: Caenorhabditis elegans
Source: WormEnrichr library GO Biological Process AutoRIF
Set type: genes linked to the term through PubMed papers that mention both

Genes (14):
- pde-4 (Phosphodiesterase;putative 3',5'-cyclic-AMP phosphodiesterase pde-4)
- acr-18 (AcetylCholine Receptor)
- grk-2 (G protein-coupled receptor kinase 2)
- unc-13 (Phorbol ester/diacylglycerol-binding protein unc-13;Protein kinase C)
- lin-45 (Raf homolog serine/threonine-protein kinase)
- dop-3 (Dopamine receptor 3)
- nca-2 (Ion transport domain-containing protein)
- unc-29 (Acetylcholine receptor subunit beta-type unc-29)
- unc-77 (Sodium leak channel NALCN)
- let-60 (Ras protein let-60)
- ric-8 (Chaperone ric-8;Synembryn;Synembryn-A)
- blmp-1 (B lymphocyte-induced maturation protein 1 homolog)
- dre-1 (F-box domain-containing protein;F-box protein dre-1)
- acr-16 (Acetylcholine receptor subunit alpha-type acr-16)

Gene set: regulation of forward locomotion (GO:0043059)
